Marinesco-Sjogren syndrome
Homo sapiens, GenCC gene-disease validity submissions

Identifier: MONDO:0009567

Genes (1):
- SIL1 (SIL1 nucleotide exchange factor): definitive (autosomal recessive, ClinGen) PMID:16116427 PMID:16282977; strong (autosomal recessive, Labcorp Genetics (formerly Invitae)) PMID:16282977 PMID:16282978; supportive (autosomal recessive, Orphanet) PMID:16650075 PMID:20301371; strong (autosomal recessive, PanelApp Australia) PMID:16282977 PMID:20301371; 1 more
